Organism: Homo sapiens
Source: Rat Genome Database disease ontology annotations
Evidence codes: IAGP association of genotype and phenotype

Genes annotated directly (1):
- LMNA (lamin A/C): IAGP from ClinVar; IAGP from OMIM; IAGP from ClinVar PMID:10080180; 27 more

Disease: familial partial lipodystrophy type 2
A familial partial lipodystrophy characterized by autosomal dominant inheritance of loss of subcutaneous fat from the limbs and trunk that has material basis in mutation in the LMNA gene on chromosome 1q21.
Identifier: DOID:0070202
Synonyms: Dunnigan syndrome; familial lipodystrophy of limbs and lower trunk; familial partial lipodystrophy Dunnigan type; FPLD2; partial lipodystrophy, Dunnigan
Parent terms: is a familial partial lipodystrophy; is a autosomal dominant disease; is a Laminopathies
